Compound: SKF 83959 hydrobromide
Species: Homo sapiens
Database: DSigDB
Evidence: PubChem bioassay activity

Targets (5):
- DRD1 (dopamine receptor D1)
- DRD2 (dopamine receptor D2)
- EHMT2 (euchromatic histone lysine methyltransferase 2): Potency 22.3872 uM
- GFER (growth factor, augmenter of liver regeneration)
- HSP90AA1 (heat shock protein 90 alpha family class A member 1)
